Organism: Danio rerio
Source: FishEnrichr library GO Biological Process GeneRIF Predicted zscore
Set type: genes predicted for the term from their co-expression with genes already linked to it

Genes (81):
col4a5, cdon, ajuba, mmp14a, ybx1, tfap2c, sox9a, fgfr2, col2a1b, rab11a, plod1a, dld, amotl2a, tgfb3, myh10, mmp2, gli2a, col12a1b, lamb1a, col1a1b, hmcn2, myo1cb, frem1b, notch3, creb3l2,
col12a1a, smo, sulf1, gli2b, dusp6, foxc1b, ephb4a, col4a6, yap1, fbn3, itgb1a, net1, fermt2, jam3b, naca, wnt5b, wls, fgfr1a, rock2a, dlx3b, pak2a, tp63, grhl1, ephb4b, sparc,
sdc2, gpc4, dtnba, ackr3b, pard6gb, igf2bp1, gas6, inppl1a, jupa, fzd7a, rpl5a, cdh2, fzd2, cemip2, cav1, ism1, erbb2, vclb, cd2ap, arf1, tfap2a, akt2, foxc1a, mmp14b, col18a1a,
frem3, boc, hspg2, tp53bp2a, lum, krt8

Gene list: muscle structure development (GO:0061061)
